GOCC_MUCUS_LAYER
Mus musculus, MSigDB 2026.2.Mm, GO cellular component

mucus layer

Exact source: GO:0070701

Members (12):
- Akr1b10 (aldo-keto reductase family 1, member B10)
- Akr1b7 (aldo-keto reductase family 1, member B7)
- Akr1b8 (aldo-keto reductase family 1, member B8)
- Aldh1a1 (aldehyde dehydrogenase family 1, subfamily A1)
- Aldh1a7 (aldehyde dehydrogenase family 1, subfamily A7)
- Aldh3a1 (aldehyde dehydrogenase family 3, subfamily A1)
- Fcgbp (Fc fragment of IgG binding protein)
- Fcgbpl1 (Fc fragment of IgG binding protein like 1)
- Muc2 (mucin 2)
- Muc5ac (mucin 5, subtypes A and C, tracheobronchial/gastric)
- Muc5b (mucin 5, subtype B, tracheobronchial)
- Zg16 (zymogen granule protein 16)
